Organism: Rattus norvegicus
Source: miEAA, miRWalk GO mature

microRNAs (1):
rno-miR-134-5p

microRNA set: GO0032233 positive regulation of actin filament bundle assembly
